cytoskeletal motor activity
Candida albicans SC5314, Gene Ontology annotations

Generation of force resulting in movement, for example along a microfilament or microtubule, or in torque resulting in membrane scission or rotation of a flagellum. The energy required is obtained either from the hydrolysis of a nucleoside triphosphate or by an electrochemical proton gradient (proton-motive force).

Identifier: GO:0003774
Parent terms: is a molecular_function
Child terms with annotated genes: microfilament motor activity (3); microtubule motor activity (7)
Aspect: molecular function
Evidence codes: IDA direct assay; IEA electronic annotation; ISS sequence or structural similarity

Genes annotated directly (4):
- MYO1 (myosin 1): enables, IEA
- KAR3 (Kar3p): enables, ISS PMID:16273031
- MYO2 (myosin 2): enables, IEA
- MYO5 (myosin 5): enables, IDA PMID:40120879; IEA; ISS PMID:12455956

Further genes annotated to more specific terms (6):
KIP1, KIP4, CAALFM_C102100WA, KIP2, DYN1, KIP3
